Gene list: Liver-L1-Hepatocyte
Species: Homo sapiens
Database: Enrichr library Azimuth 2023
Set type: marker genes of a cell type
Resource: https://azimuth.hubmapconsortium.org/

Genes (9):
- CYP2E1 (cytochrome P450 family 2 subfamily E member 1)
- TTR (transthyretin)
- APOC3 (apolipoprotein C3)
- APOA2 (apolipoprotein A2)
- APOA1 (apolipoprotein A1)
- APOC1 (apolipoprotein C1)
- ORM1 (orosomucoid 1)
- HP (haptoglobin)
- ADH4 (alcohol dehydrogenase 4 (class II), pi polypeptide)
